Organism: Homo sapiens
Source: Human Phenotype Ontology gene annotations

Genes with this phenotype in their diseases (10):
- BMPR1B (bone morphogenetic protein receptor type 1B): Fibular aplasia-complex brachydactyly syndrome (ORPHA:2639, very frequent)
- FLNB (filamin B): Boomerang dysplasia (ORPHA:1263, frequent)
- GDF5 (growth differentiation factor 5): Fibular aplasia-complex brachydactyly syndrome (ORPHA:2639, very frequent)
- GPC6 (glypican 6): Autosomal recessive omodysplasia (ORPHA:93329, very frequent)
- PDE4D (phosphodiesterase 4D): Acrodysostosis (ORPHA:950, frequent)
- PRKAR1A (protein kinase cAMP-dependent type I regulatory subunit alpha): Acrodysostosis (ORPHA:950, frequent)
- SALL4 (spalt like transcription factor 4): Acro-renal-ocular syndrome (ORPHA:959, very frequent)
- SHOX (SHOX homeobox): Léri-Weill dyschondrosteosis (ORPHA:240, very frequent)
- TBX3 (T-box transcription factor 3): Ulnar-mammary syndrome (ORPHA:3138, occasional)
- TGFB1 (transforming growth factor beta 1): Camurati-Engelmann disease (ORPHA:1328, very frequent)

Further genes annotated to more specific terms (213):
FZD2, FKBP10, TNNI2, CPLX1, CHST3, FGFR2, RFWD3, ARID1B, BRD4, NOG, EXT2, CLIP2, SMAD6, GTF2IRD1, MMP13, IFITM5, CYP26B1, SOS1, LETM1, TMEM67, CHSY1, SLX4, RBM8A, MASP1, VPS37D,
AFF4, COL5A1, EP300, B4GALT7, PITX1, MAFB, IFIH1, ERCC1, FKBP6, RAF1, ERCC4, ASXL1, FANCA, GTF2I, CBL, ERI1, SF3B4, FANCI, NOTCH2, METTL27, SMC1A, RASA2, IHH, MAP3K7, SHH,
FGF23, LEF1, SLC39A13, MMP9, RAD51C, BGN, LRP4, B2M, NIPBL, BUD23, FANCG, KAT6B, MECOM, BCOR, IFT43, RIPK4, TBX15, LZTR1, CSGALNACT1, L1CAM, DHODH, ROR2, FLNA, NRAS, GLI3,
SRCAP, WNT5A, PLXND1, CDC45, LMBR1, PCNT, TPM2, CD96, MAD2L2, GTF2IRD2, EXOC6B, RBM10, GSC, CHN1, XYLT1, PPFIA3, ANAPC1, BRCA1, NCF1, SOS2, CHRNG, EIF4H, COL27A1, HDAC8, NALCN,
FGF9, FGFRL1, TRPV4, PRKG2, DHCR7, CANT1, UBE2T, EXTL3, IFT81, COL10A1, PALB2, P3H1, WNT7A, COL2A1, SCARF2, KIF22, ALG12, COL5A2, BRIP1, FANCM, EXT1, STX1A, ESCO2, CCN2, FANCF,
EIF4A3, PSMD12, COL1A1, REV3L, RAD21, BMP1, AFF3, FGFR1, TRIO, SKI, SPRED2, APC, WHCR, NPR2, TAPT1, TRIP11, FANCD2, ELN, CHD7, CCNQ, TNNT3, FGFR3, RRAS2, FANCC, FLVCR1,
TBX5, COL9A1, RFC2, SOX9, CLCN3, TBX22, MAU2, DVL1, TWIST1, MRAS, NSD2, SLC26A2, FAAP100, TMEM270, XRCC2, DONSON, COL9A2, COLEC11, DNAJC30, RPL26, MYH3, KRAS, CREBBP, TBL2, RNU4ATAC,
FANCE, COL9A3, BRCA2, FGF10, FANCL, B3GALT6, MACROH2A1, RAD51, COL11A1, COLEC10, RPS19, BRAF, HOXD13, CTBP1, RIT1, SMC3, MLXIPL, SETBP1, HOXA11, ATR, MAF, LBR, COMP, ALDH3A2, FANCB,
PTPN11, ZIC3, POR, PTDSS1, LIMK1, B3GAT3, LMX1B, RRAS, BICRA, SAMD9, PIEZO2, RECQL4, BAZ1B

Phenotype: Abnormal morphology of the radius
An abnormality of the radius.
Identifier: HP:0002818
Synonyms: Abnormality of the radius
Parent terms: is a Abnormal forearm bone morphology
Child terms with annotated genes: Radioulnar synostosis (81); Humeroradial synostosis (11); Madelung-like forearm deformities (2); Deformed radius (3); Fractured radius (1); Abnormality of the radial head (53); Abnormal radial epiphysis morphology (7); Abnormal radial metaphysis morphology (2); Abnormality of radial diaphysis (1); Elongated radius (1); Radial ray deficiency (8); Aplasia/Hypoplasia of the radius (84); Abnormal shape of the radius (27); Thickened cortex of the radius (1)
